carotenoid transport
Drosophila melanogaster, Gene Ontology annotations

The directed movement of carotenoids into, out of or within a cell, or between cells, by means of some agent such as a transporter or pore. Carotenoids are tetraterpenoid compounds in which two units of 4 isoprenoid residues joined head-to-tail are themselves joined tail-to-tail.

Identifier: GO:0046867
Parent terms: is a tetraterpenoid transport
Aspect: biological process
Evidence codes: IMP mutant phenotype; ISS sequence or structural similarity

Genes annotated directly (1):
- ninaD (neither inactivation nor afterpotential D): involved in, IMP PMID:12136129; ISS PMID:12136129
